Organism: Homo sapiens
Source: Enrichr library BioPlex 2017
Set type: proteins that physically interact with the named protein or belong to its complex
Resource: http://bioplex.hms.harvard.edu/

Genes (16):
ACTBL2 B3GNT3 C12orf43 CHRNA9 CSGALNACT2 FPR2 FUT3 HDGFL3 KCNA5 MYO18A PMEL RIC3 SPECC1L SPPL2B ST8SIA3 TPRA1

Gene set: SLC30A6
